Organism: Mus musculus
Source: Mouse Genome Informatics, Mammalian Phenotype annotations of single-gene genotypes

Genes whose perturbation gives this phenotype (8):
- Stat6 (signal transducer and activator of transcription 6): Stat6<tm1Gru>/Stat6<tm1Gru> PMID:9500796
- Il23r (interleukin 23 receptor): Il23r<tm1.1Ngh>/Il23r<tm1.1Ngh> PMID:22089030
- C9orf72 (C9orf72, member of C9orf72-SMCR8 complex): C9orf72<tm1.1Eggn>/C9orf72<+> PMID:27412785
- Krt1 (keratin 1): Krt1<tm1Tmm>/Krt1<tm1Tmm> PMID:23132931
- Clec4a2 (C-type lectin domain family 4, member a2): Clec4a2<tm1Yiw>/Clec4a2<tm1Yiw> PMID:18204462
- Clec7a (C-type lectin domain family 7, member a): Clec7a<tm1Gdb>/Clec7a<tm1Gdb> PMID:22038916
- Il23a (interleukin 23, alpha subunit p19): Il23a<tm1Ngh>/Il23a<tm1Ngh> PMID:22089030
- Bpi (bactericidal permeablility increasing protein): Bpi<tm1.1Buls>/Bpi<tm1.1Buls> PMID:38457343

Further genes annotated to more specific terms (268):
1700016L21Rik, Ace2, Adamdec1, Adar, Adora2b, Ager, Aim2, Apba3, Apex1, Arid5a, Arrb2, Asah1, Ash1l, Atg16l1, AW112010, Bag4, Bbs12, Brd2, C1qtnf4, C3, C3ar1, C4bp, C5ar1, Card11, Casp12,
Casp4, Cav1, Ccdc92, Ccl2, Ccr3, Cd14, Cd19, Cd28, Cd44, Cebpb, Clec4d, Clec4e, Clic4, Colgalt2, Crh, Ctsc, Ctse, Cxcl16, Cxcl5, Cxcr2, Cybb, Cyrib, Dhx58, Dusp1, Dusp11,
Dusp22, Enpp2, F2rl1, F3, Fcer1a, Flt3, Fos, Foxn1, Foxp3, fpw, Gata1, Gbp5, Gimap5, Gm41610, Gnai2, Gt(ROSA)26Sor, Hdac6, Hectd3, Hexb, Hspb8, Icos, Ifi204, Ifi35, Ifit2, Ifnar1,
Ifng, Ifngr1, Igtp, Il10, Il10ra, Il12a, Il12rb2, Il13, Il13ra1, Il13ra2, Il18, Il18bp, Il1a, Il1b, Il1r1, Il1r2, Il1rn, Il2, Il22, Il27, Il27ra, Il4ra, Il5, Il6, Il6ra,
Il6st, Ing4, Inpp5d, Irak2, Irak4, Irf1, Irf5, Irgm1, Itgad, Itgal, Itgb2, Itln1, Jmjd8, Klhdc10, Klra17, Lacc1, Lat2, Ldlr, Lepr, Lgals3bp, Lif, Lrrc19, Lrrc4c, Lsm3, Lyn,
Map3k14, Marchf2, Marchf5, Mavs, Mc4r, Mefv, Mep1a, Mir122, Mir146, Mmp25, Mmp9, Msmp, Mta2, Mtfmt, Myd88, N4bp1, Nckap1l, Ncoa3, Nfatc2ip, Nfe2l2, Nfil3, Nfkb1, Nfkbia, Nfkbib, Nlrc3,
Nlrp3, Nlrp6, Nlrx1, Nmi, Nmu, Nod2, Notch2, Npy1r, Olfm4, Olr1, Osmr, Parp1, Pcsk1, Peli1, Peli2, Pglyrp2, Pilrb1, Pip4k2c, Plcd1, Pomc, Ppia, Prap1, Prdx5, Prf1, Prkab1,
Prkce, Procr, Psmb10, Ptger4, Ptgs2os, Ptpn6, Pycard, Rab27a, Ramp1, Rasal3, Rdur, Relb, Retnlb, Rhbdd3, Riox2, Rnf122, Rnf128, Rubcn, Scarb1, Sectm1a, Serpine1, Sgms1, Sh3bp2, Siglec1, Siglece,
Siglech, Sirt3, Slamf6, Slc15a4, Slc33a1, Slc6a14, Smad3, Smcr8, Smg1, Smpdl3b, Snrnp40, Socs2, Sod1, Spp1, Stat1, Stat4, Sting1, Stk38, Stx11, Tbc1d23, Tbk1, Tcra-J, Tfpi2, Thbd, Ticam1,
Timd4, Tlr2, Tlr4, Tlr7, Tlr8, Tmem106a, Tnf, Tnfaip8, Tnfaip8l2, Tnfrsf10b, Tnfrsf1a, Tnk2, Tollip, Tradd, Trafd1, Traj18, Trem2, Trim31, Trim38, Trim41, Trim8, Trp53, Trpm2, Tslp, Txndc2,
Tyk2, U90926, Ube2s, Unc93b1, Usp18, Usp20, Usp49, Vsig4, Wdr41, Wwp2, Yod1, Zc3h7ait, Zcchc3, Zdhhc1, Zdhhc11, Zfp35, Zg16, Zranb1

Phenotype: abnormal circulating interleukin level
anomaly in the amount in the blood of soluble factors which stimulate growth-related activities of leukocytes as well as other cell types; they enhance cell proliferation and differentiation, DNA synthesis, secretion of other biologically active molecules and responses to immune and inflammatory stimuli
Identifier: MP:0008588
Synonyms: abnormal circulating IL level
Parent terms: is a abnormal interleukin level; is a abnormal circulating cytokine level
Child terms with annotated genes: abnormal circulating interleukin-1 level (74); abnormal circulating interleukin-10 level (36); abnormal circulating interleukin-6 level (161); abnormal circulating interleukin-2 level (15); abnormal circulating interleukin-4 level (33); abnormal circulating interleukin-13 level (10); abnormal circulating interleukin-17 level (22); abnormal circulating interleukin-12 level (58); abnormal circulating interleukin-23 level (1); abnormal circulating interleukin-3 level (5); abnormal circulating interleukin-5 level (12); abnormal circulating interleukin-9 level (3); abnormal circulating interleukin-16 level (1); abnormal circulating interleukin-18 level (17); increased circulating interleukin level (170); decreased circulating interleukin level (129)
